Organism: Homo sapiens
Source: GenCC gene-disease validity submissions

Genes (1):
- AR (androgen receptor): strong (x-linked, Ambry Genetics); definitive (x-linked, ClinGen) PMID:1303195 PMID:2062380; strong (x-linked, Labcorp Genetics (formerly Invitae)) PMID:2062380 PMID:11266016; supportive (x-linked, Orphanet); 2 more

Disease: Kennedy disease
Identifier: MONDO:0010735
